# toll-like receptor 4 signaling pathway

Organism: Canis lupus familiaris
Source: Gene Ontology annotations
Aspect: biological process
Evidence codes: IBA biological aspect of ancestor; IEA electronic annotation

The series of molecular signals initiated by a ligand binding to toll-like receptor 4.

Genes annotated directly (1):
- IRAK1 (interleukin 1 receptor associated kinase 1): involved in, IBA

Genes annotated directly: involved in, IEA (11):
AP3B1 CD14 CHUK IRAK2 IRF3 NFKBIA OAS1 PIK3AP1 RELA S100A14 TIRAP

Genes annotated directly: involved in, IBA; IEA (5):
TLR4, ECSIT, LY96, TRIL, MYD88

Further genes annotated to more specific terms (2):
- PRKCE (protein kinase C epsilon)
- RAB11FIP2 (RAB11 family interacting protein 2)

Identifier: GO:0034142
Synonyms: TLR4 signaling pathway; toll-like receptor 4 signalling pathway
Parent terms: is a cell surface toll-like receptor signaling pathway
Child terms with annotated genes: TRAM-dependent toll-like receptor 4 signaling pathway (2)
